GO term: trans-synaptic signaling
Species: Bos taurus
Database: Gene Ontology annotations
Description: Cell-cell signaling in either direction across the synaptic cleft.
Identifier: GO:0099537
Parent terms: is a synaptic signaling
Child terms with annotated genes: anterograde trans-synaptic signaling (161); retrograde trans-synaptic signaling (5); trans-synaptic signaling by BDNF (2); trans-synaptic signaling by lipid (5); trans-synaptic signaling by trans-synaptic complex (6); trans-synaptic signaling, modulating synaptic transmission (12)
Aspect: biological process
Evidence codes: IEA electronic annotation

Genes annotated directly (3):
- FGF22 (fibroblast growth factor 22): involved in, IEA
- PTPRD (protein tyrosine phosphatase receptor type D): involved in, IEA
- PTPRS (protein tyrosine phosphatase receptor type S): involved in, IEA

Further genes annotated to more specific terms (179):
A0AAF6YH10 ADORA2A ANXA9 C1QL1 C1QL2 C1QL3 C1QL4 CACNB2 CADPS CADPS2 CBLN1 CBLN3 CEP89 CHRM1 CHRM2 CHRM5 CHRNA1 CHRNA10 CHRNA2 CHRNA3 CHRNA4 CHRNA5 CHRNA6 CHRNA7 CHRNA9
CHRNB1 CHRNB2 CHRNB3 CHRNB4 CHRND CHRNE CHRNG CNR1 CNR2 CPLX1 CPLX2 CPLX3 CPLX4 DAG1 DAGLA DLG1 DLG2 DLG3 DLG4 DOC2A DOC2B DRD1 DRD2 DRD3 DRD4
DRD5 EEA1 EFNB3 ELFN1 ELFN2 F2R FABP5 GABRA1 GABRA2 GABRA3 GABRA4 GABRA5 GABRA6 GABRB1 GABRB2 GABRB3 GABRG1 GABRG2 GABRP GABRQ GABRR2 GABRR3 GJD2 GLRA1 GLRA3
GLRA4 GLRB GRIA2 GRIA3 GRID2 GRIK4 GRIN2A GRIN2B GRIN2C GRIN2D GRIN3A GRIN3B GRM7 HAPLN4 HRH1 HRH3 HRH4 HTR1A HTR1B HTR1D HTR1E HTR1F HTR2A HTR2B HTR4
HTR5A HTR5B HTR6 HTR7 IGSF21 IL1RAP INSYN1 ITGAE KCNMA1 LIN7A LIN7B LIN7C LOC112441549 LRRK2 MPP2 NAPA NAPB NLGN3 NOTCH1 NPAS4 NPFF NR3C1 NTRK2 OTOF P2RX1
P2RX2 P2RX3 P2RX4 P2RX6 P2RX7 PDLIM4 PDZD11 PLG PMCH PNOC PPFIA3 PVALB RAB3A RAPSN RIC3 RIMS1 RPH3A RPH3AL SHISA6 SLC17A6 SLC17A7 SLC18A3 SLC6A2 SLC6A5 SNAP25
SNAP29 SNAP47 SNCA SNCB SNCG SPG11 STAC3 STX19 STX1B STXBP1 STXBP2 SV2A SV2B SV2C SYN1 SYN2 SYN3 SYT1 SYT10 SYT3 SYT8 TAAR8 TENM2 TH UNC13A
UNC13B UNC13C VAMP2 VPS54
